Organism: Mus musculus
Source: Alliance of Genome Resources curated wild-type expression
Aspect: anatomical structure

Genes expressed here (4):
- Kif17 (kinesin family member 17): (TS28, western) PMID:10846156
- Kif1a (kinesin family member 1A): (TS28, western) PMID:9115736
- Kif3a (kinesin family member 3A): (TS28, western) PMID:9115736
- Kifc2 (kinesin family member C2): (TS28, western) PMID:9115736

Structure: cauda equina
Identifier: EMAPA:37468
Parent terms: part of spinal cord
